Organism: Homo sapiens
Source: miEAA, miRBase Family precursor

microRNAs (3):
hsa-mir-133a-1, hsa-mir-133a-2, hsa-mir-133b

microRNA set: mir-133
